TG(16:1(9Z)/20:3n6/22:5(4Z,7Z,10Z,13Z,16Z))
Homo sapiens, Harmonizome dataset HMDB Metabolites of Enzymes

Link: http://www.hmdb.ca/metabolites/HMDB48823
Set type: metabolite
Association: protein-metabolite associations by manual literature curation
Measurement: association by literature curation

Genes (34):
APOA5 APOC3 PNLIPRP1 CPT1A PNLIPRP2 CEL PNPLA4 LIPA LIPF APOA4 PNPLA3 SLC27A1 LIPC CPT2 MOGAT3 MOGAT1 LIPE CETP LIPG MGLL APOE CD36 MOGAT2 PLB1 APOB
CPT1B DGAT1 APOA1 LPL MTTP PNLIP CES1 DGAT2 P4HB
